Organism: Mus musculus
Source: CellMarker 2.0
Tissue: Polyp
Condition: normal

Marker genes (6):
- Ccnb2 (cyclin B2): experiment (PMID 31470007)
- Cks2 (CDC28 protein kinase regulatory subunit 2): experiment (PMID 31470007)
- H2ax (H2A.X variant histone): experiment (PMID 31470007)
- hist1h2ap: experiment (PMID 31470007)
- Hmgb2 (high mobility group box 2): experiment (PMID 31470007)
- Ube2c (ubiquitin-conjugating enzyme E2C): experiment (PMID 31470007)

Cell type: Proliferative mesenchymal progenitor cell, Polyp
Papers: Interleukin 1 beta and Matrix Metallopeptidase 3 Contribute to Development of Epidermal Growth Factor Receptor-Dependent Serrated Polyps in Mouse Cecum. Gastroenterology 2019 (PMID 31470007)
